# PMC5352450 F2

Organism: Homo sapiens
Source: Enrichr library PFOCR Pathways 2023
Set type: genes read from a pathway figure of a published paper
Resource: https://pfocr.wikipathways.org/

Genes (38):
B2M, BIRC2, CASP8, CDK6, CDKN2A, CTNNB1, E2F1, EGFR, ERBB2, FADD, FGFR1, FGFR3, GM10499, GM8909, H2-BL, H2-D1, H2-K1, H2-Q1, H2-Q10, H2-Q2, H2-Q4, H2-Q6, H2-Q7, HLA-A, HLA-B,
HRAS, KEAP1, KRAS, LTBR, MYC, NFE2L2, PIK3CA, PTEN, RB1, TP53, TP63, TRAF3, TRP63

Study: PMC5352450
